ryanodine-sensitive calcium-release channel activity
Sus scrofa, Gene Ontology annotations

Enables transmembrane transfer of calcium ions from an intracellular store to the cytosol on induction by increased calcium concentration and is sensitive to the plant alkaloid ryanodine.

Identifier: GO:0005219
Parent terms: is a calcium-induced calcium release activity
Aspect: molecular function
Evidence codes: IBA biological aspect of ancestor; IEA electronic annotation; ISS sequence or structural similarity

Genes annotated directly (3):
- RYR1 (ryanodine receptor 1): enables, IEA; IBA; ISS
- RYR2 (ryanodine receptor 2): enables, IEA; IBA
- RYR3 (ryanodine receptor 3): enables, IEA; IBA
